Organism: Homo sapiens
Source: Enrichr library Orphanet Augmented 2021
Set type: genes associated with a disease
Resource: http://www.orphadata.org/

Genes (101):
- VPS13D (vacuolar protein sorting 13 homolog D)
- EYS (EGF-like photoreceptor maintenance factor)
- TNRC6B (trinucleotide repeat containing adaptor 6B)
- AKAP9 (A-kinase anchoring protein 9)
- TET2 (tet methylcytosine dioxygenase 2)
- CARF (calcium responsive transcription factor)
- USP34 (ubiquitin specific peptidase 34)
- SHPRH (SNF2 histone linker PHD RING helicase)
- MYO9A (myosin IXA)
- TBCK (TBC1 domain containing kinase)
- KANSL1L (KAT8 regulatory NSL complex subunit 1 like)
- BLOC1S6 (biogenesis of lysosomal organelles complex 1 subunit 6)
- SCAF11 (SR-related CTD associated factor 11)
- CHD2 (chromodomain helicase DNA binding protein 2)
- ARFGEF1 (ARF guanine nucleotide exchange factor 1)
- BDP1 (BDP1 general transcription factor IIIB subunit)
- NIPBL (NIPBL cohesin loading factor)
- ATP9B (ATPase phospholipid transporting 9B)
- VCPIP1 (valosin containing protein interacting protein 1)
- BAZ2B (bromodomain adjacent to zinc finger domain 2B)
- MED13L (mediator complex subunit 13L)
- ATAD2B (ATPase family AAA domain containing 2B)
- CCDC144A (coiled-coil domain containing 144A)
- HERC1 (HECT and RLD domain containing E3 ubiquitin protein ligase family member 1)
- SMG1 (SMG1 nonsense mediated mRNA decay associated PI3K related kinase)
- UBR1 (ubiquitin protein ligase E3 component n-recognin 1)
- HEATR5B (HEAT repeat containing 5B)
- RALGAPA1 (Ral GTPase activating protein catalytic subunit alpha 1)
- RPAP2 (RNA polymerase II associated protein 2)
- CENPC (centromere protein C)
- ZNF292 (zinc finger protein 292)
- PHIP (PHIP subunit of CUL4-Ring ligase complex)
- TAF1 (TATA-box binding protein associated factor 1)
- SMG1P3 (SMG1 pseudogene 3)
- BOD1L1 (biorientation of chromosomes in cell division 1 like 1)
- ZNF451 (zinc finger protein 451)
- USF3 (upstream transcription factor family member 3)
- GPATCH2L (G-patch domain containing 2 like)
- SETD2 (SET domain containing 2, histone lysine methyltransferase)
- MED13 (mediator complex subunit 13)
- AGO3 (argonaute RISC catalytic component 3)
- HELZ (helicase with zinc finger)
- BLTP1 (bridge-like lipid transfer protein family member 1)
- DDHD1 (DDHD domain containing 1)
- KPNA5 (karyopherin subunit alpha 5)
- CCDC144BP (coiled-coil domain containing 144B, pseudogene)
- CEP350 (centrosomal protein 350)
- ZNF407 (zinc finger protein 407)
- KIAA1328 (KIAA1328)
- FAM228B (family with sequence similarity 228 member B)
- MYCBP2 (MYC binding protein 2)
- BRD10 (bromodomain containing 10)
- MON2 (MON2 regulator of endosome-to-Golgi trafficking)
- CEP192 (centrosomal protein 192)
- UBR5 (ubiquitin protein ligase E3 component n-recognin 5)
- UBR2 (ubiquitin protein ligase E3 component n-recognin 2)
- PHF20L1 (PHD finger protein 20 like 1)
- ZFC3H1 (zinc finger C3H1-type containing)
- BRWD1 (bromodomain and WD repeat domain containing 1)
- SPG11 (SPG11 vesicle trafficking associated, spatacsin)
- BIRC6 (baculoviral IAP repeat containing 6)
- AP000769
- ANKRD36C (ankyrin repeat domain 36C)
- FSIP2 (fibrous sheath interacting protein 2)
- FRYL (FRY like transcription coactivator)
- JMJD1C (jumonji domain containing 1C)
- TAS2R30 (taste 2 receptor member 30)
- PIKFYVE (phosphoinositide kinase, FYVE-type zinc finger containing)
- VPS13C (vacuolar protein sorting 13 homolog C)
- ZBTB37 (zinc finger and BTB domain containing 37)
- MBD5 (methyl-CpG binding domain protein 5)
- CHD9 (chromodomain helicase DNA binding protein 9)
- KAT6A (lysine acetyltransferase 6A)
- SETX (senataxin)
- ATXN7 (ataxin 7)
- INTS6 (integrator complex subunit 6)
- RC3H1 (ring finger and CCCH-type domains 1)
- XRN1 (5'-3' exoribonuclease 1)
- REV3L (REV3 like, DNA directed polymerase zeta catalytic subunit)
- INO80D (INO80 complex subunit D)
- RICTOR (RPTOR independent companion of MTOR complex 2)
- VPS13B (vacuolar protein sorting 13 homolog B)
- TAOK1 (TAO kinase 1)
- ZNF280D (zinc finger protein 280D)
- SMG1P1 (SMG1 pseudogene 1)
- KIAA0825 (KIAA0825)
- ERCC6L2 (ERCC excision repair 6 like 2)
- WDPCP (WD repeat containing planar cell polarity effector)
- ASH1L (ASH1 like histone lysine methyltransferase)
- MIPOL1 (mirror-image polydactyly 1)
- ATM (ATM serine/threonine kinase)
- KMT2C (lysine methyltransferase 2C)
- ANKRD36 (ankyrin repeat domain 36)
- TBC1D32 (TBC1 domain family member 32)
- KDM5A (lysine demethylase 5A)
- PHF3 (PHD finger protein 3)
- PHC3 (polyhomeotic homolog 3)
- PPIP5K2 (diphosphoinositol pentakisphosphate kinase 2)
- PARGP1 (PARG pseudogene 1)
- DMXL1 (Dmx like 1)
- ZNF236 (zinc finger protein 236)

Set: Cohen syndrome ORPHA:193
